Organism: Mus musculus
Source: Enrichr library ChEA 2022
Set type: target genes near binding peaks of a transcription factor in ChIP experiments
Resource: https://maayanlab.cloud/chea3/

Genes (1453):
Aasdhppt, Abat, Abca1, Abca4, Abcb10, Abcc8, Abcg2, Abhd2, Abhd4, Abi3, Abl1, Ablim1, Acaca, Ache, Acox3, Acoxl, Acp5, Acsf3, Acsl5, Acss1, Actl6b, Actn3, Acvr1b, Acvrl1, Adam19,
Adamts17, Adamtsl4, Adamtsl5, Adck1, Adcy4, Adcy6, Adcy7, Adcy9, Add2, Add3, Adipor1, Adipor2, Adk, Adm, Adora3, Adrb2, Aff1, Aff3, Aff4, Afg3l2, Afmid, Agk, Agmat, Agpat4, Agr2,
Ahi1, Ahnak, Aip, Ak2, Akap13, Akap5, Akap6, Akt1, Alad, Alas2, Aldh1b1, Aldh2, Aldh5a1, Aldh8a1, Alg2, Alkbh2, Alkbh4, Alkbh8, Alox5, Als2, Ambra1, Amhr2, Amotl1, Angpt1, Angptl6,
Ank1, Ank3, Ankra2, Ankrd2, Ankrd27, Ankrd34a, Ankrd35, Ankrd44, Ankrd48, Ankrd6, Ankrd9, Anln, Anp32e, Anxa11, Anxa9, Ap1m2, Ap1s3, Ap2a1, Ap2a2, Ap4b1, Apeh, Aph1a, Apoc1, Apoe, Apold1,
Appl2, Aqp1, Aqp2, Aqp8, Aqp9, Arf3, Arfip1, Por, Arhgap17, Arhgap25, Arhgdib, Arhgdig, Arhgef10l, Arhgef2, Arhgef7, Arid1a, Arid1b, Arl3, Arnt, Arpp21, Arrb1, Arsg, Art4, Arv1, Arvcf,
As3mt, Asb1, Asb3, Atad5, Atcay, Atf1, Atf3, Atf4, Atg4d, Atg7, Atp13a2, Atp1a1, Atp1b1, Atp1b3, Atp2a1, Atp2a3, Atp2b1, Atp6v1e1, Atp8a1, Atp8a2, Atp8b1, Atrn, Atxn1, Atxn7, Atxn7l1,
B3gat3, B3gnt3, B4galt1, B4galt5, B4galt6, B9d2, Bach1, Bach2, Bahcc1, Banp, Baz2b, Bbs4, Bbs9, Bcas2, Bcas3, Bccip, Bckdhb, Bckdk, Bcl11a, Bcl2, Bcl2l1, Bcl2l13, Bcl9, Bcr, Bdh1,
Bfsp2, Bin3, Birc2, Birc3, Blmh, Blvrb, Bmp10, Bmp2k, Bmper, Bnip2, Bnip3l, Bnipl, Bola1, Bola3, Bpgm, Brd4, Brf1, Brf2, Bsg, Bsn, Btbd9, Btg1, Btg2, Btrc, Bysl,
C2cd3, C3ar1, Cabin1, Cacna1c, Calcrl, Camk2g, Camta1, Capn10, Capns1, Capza1, Capzb, Carm1, Casp2, Casp7, Cass4, Cbfa2t3, Ccdc12, Ccdc126, Ccdc27, Ccdc47, Ccdc6, Ccdc63, Ccdc88c, Ccl17, Ccnf,
Ccr3, Ccr5, Ccrl2, Cd160, Cd180, Cd200r1, Cd226, Cd244a, Cd274, Cd38, Cd47, Cd48, Cd81, Cd82, Cd84, Cdc123, Cdc14a, Cdc37, Cdc42ep2, Cdc42ep4, Cdc42se1, Cdc6, Cdca4, Cdh23, Cdk5rap2,
Cdk6, Cdk8, Cdkl1, Cdkn2d, Cdyl, Cenpo, Cep164, Cep250, Cep57, Cep68, Cep70, Cflar, Cgnl1, Chchd6, Chd1l, Chek2, Chl1, Chordc1, Chpf, Chrm3, Chrm4, Chrna4, Chrna9, Chst1, Cideb,
Cish, Clcn3, Clcn6, Clec16a, Clgn, Clint1, Clk3, Clmn, Cln8, Clp1, Cma1, Cmas, Cnnm2, Ccr4, Cnr2, Cobl, Cog2, Col15a1, Col18a1, Col2a1, Col4a2, Col4a3, Col4a4, Col5a1, Col5a3,
Colq, Commd1, Comt, Copg2, Cops4, Coro7, Cotl1, Cox7a1, Cpa6, Cpt1a, Cradd, Crb3, Creb3l1, Crem, Crip1, Crip2, Crispld2, Crlf3, Csf2, Csf3r, Csnk1d, Csnk1e, Ctbp1, Ctsd, Ctse,
Ctsf, Ctsl, Ctss, Cttnbp2, Cuedc1, Cuedc2, Cul4a, Cyb5b, Cyfip2, Cyp4x1, Daam1, Dad1, Dapk2, Dapp1, Dazap1, Dbt, Dbx2, Dcakd, Dclk2, Dclre1b, Dcps, Dctn6, Ddc, Ddost, Ddx19a,
Ddx23, Def8, Dennd1a, Dennd2c, Depdc1b, Depdc5, Dgkg, Dgkz, Dhcr7, Cit, Hrh2, Dido1, Disc1, Disp2, Dlgap1, Dap3, Dlgap4, Dnaja3, Dnaja4, Dnajb6, Dnase1, Dnd1, Dnm2, Dnm3, Dnmt1,
Dnmt3a, Dock2, Dock6, Dock8, Dohh, Dok2, Dpf2, Dpf3, Dpp6, Dpy19l1, Dpysl5, Dscaml1, Dus3l, Dusp5, Dusp8, Dym, Dync1i2, Dync2h1, Dyrk1a, Dyrk3, E2f2, E2f4, Eaf1, Ecm1, Ecsit,
Eef2k, Eefsec, Efhb, Efna5, Egln1, Ehbp1l1, Ehd1, Ehf, Eif1, Eif2ak1, Eif3d, Eif3g, Eif4ebp1, Eif4enif1, Eif5a2, Elavl1, Elf1, Ell2, Elmo3, Elof1, Elovl3, Emilin1, Eml3, Endod1, Eno1,
Entpd7, Epb41l3, Epha2, Epha8, Ephb2, Ephb3, Epor, Erg, Ermp1, Esf1, Espn, Evi5, Ewsr1, Exoc6, Exosc10, Ext1, Ezh1, Fabp1, Fah, Fahd1, Faim2, Farp2, Fat3, Fbxl12, Fbxl19,
Fbxo11, Fbxo34, Fcf1, Fdps, Fech, Fem1c, Fermt3, Fgd5, Fhdc1, Fhod3, Fibcd1, Fig4, Fkbp10, Fkrp, Fli1, Flt1, Fmo5, Fndc5, Fntb, Foxj3, Foxn3, Foxo1, Foxp3, Frmd4a, Frmd5,
Frmpd1, Frrs1, Fryl, Fzr1, Gab1, Gab2, Gabbr2, Gabpb2, Gadd45a, Galns, Galnt10, Galnt6, Galnt7, Gamt, Gan, Ganc, Gas2l1, Gas7, Gata1, Gata2, Gbx1, Gcdh, Gchfr, Gcnt1, Gemin7,
Gfap, Gfod1, Gfpt2, Gfra1, Gins4, Gla, Glg1, Glipr2, Glis1, Glra1, Glrx5, Gmpr, Gna11, Gna12, Gna14, Gnal, Gnaq, Gnat2, Gnaz, Gngt2, Gnl2, Gnpat, Gnpda1, Golga7, Golph3,
Golph3l, Got1, Gp1ba, Gp9, Gpam, Gpld1, Gpm6b, Gpn3, Gpr132, Gpr146, Gpx1, Gpx4, Gramd1a, Gramd1c, Grb10, Grb2, Grhl2, Grhl3, Grk5, Grk6, Grm8, Grtp1, Gse1, Gsg1l, Gsto2,
Gtf2a2, Gypa, Gypc, Hace1, Hagh, Havcr2, Ppox, Hdac11, Hdgf, Hdlbp, Heatr1, Hemgn, Hemk1, Herc4, Hes2, Hexim2, Hgfac, Hic2, Hipk1, Hk1, Hkdc1, Hlcs, Hmbs, Hnrnph2, Cpd,
Hormad1, Hpcal1, Hpd, Hps4, Hrh4, Hs3st3a1, Hscb, Hspa4, Hspbap1, Hspd1, Ica1, Ica1l, Icam1, Icam2, Icam4, Icam5, Idh1, Ifih1, Ifitm5, Ifngr2, Ift20, Igf1r, Igf2r, Igfbp6, Ikzf1,
Il10ra, Il15, Il17b, Il1r1, Il3, Il33, Il4, Il9r, Ilf3, Inpp5a, Inpp5b, Insig1, Insl6, Ints2, Intu, Iqck, Iqgap2, Irak4, Irgq, Isca1, Itga2b, Itga4, Itgb3, Itgb5, Itgb7,
Itsn1, Itsn2, Ivns1abp, Jak2, Kank2, Katnal1, Kbtbd3, Kcnb1, Kcnd1, Kcne3, Kcnh6, Kcnj5, Kcnk1, Kcnn3, Kcnn4, Kcnq2, Kctd10, Rbp2, Kdr, Keap1, Kel, Khdrbs3, Khk, Kif13a, Kif1a,
Kif26a, Kiss1r, Kit, Klf1, Kri1, Ksr1, Ksr2, Lamp1, Lancl1, Laptm4a, Lbx2, Lcp2, Ldb1, Ldlr, Ldlrad3, Leo1, Lgals1, Lgals3bp, Lgr5, Limk2, Lims1, Lipc, Lmna, Lpcat1, Lrba,
Lrp4, Lrp5, Lrrc27, Lrrc43, Lrrc47, Lrrc8b, Lrrc8c, Lrwd1, Ltb4r2, Ltbp1, Ly6g5c, Ly6g6d, Ly86, Lyl1, Lysmd1, Macf1, Macrod1, Madd, Mafk, Magi3, Maml3, Man1b1, Manbal, Map2k6, Map3k1,
Map3k3, Map3k5, Map3k6, Mapkapk3, Mark1, Mark2, Mbnl1, Mboat2, Mboat4, Mbtps1, Mc1r, Mcl1, Mdga1, Mdga2, Med12, Med16, Med17, Med20, Med29, Mef2d, Megf11, Meis1, Mepce, Mettl6, Mfap2,
Mgat4a, Mgat5, Mgrn1, Mgst3, Mical3, Micall2, Minpp1, Mitf, Mknk1, Mllt11, Mmp14, Mmp15, Mmp27, Mmp8, Morn1, Mov10, Mphosph9, Mppe1, Mpst, Mpzl2, Mrm1, Mrpl4, Mrpl52, Mrps21, Msmb,
Mst1, Mta1, Mtfr1, Mthfd1, Mthfr, Mtmr2, Mtmr3, Mtss1, Muc1, Mxi1, Mylk, Myo18a, Myo5b, N4bp2l1, Naga, Nat9, Nav2, Nck2, Ncoa2, Ncoa3, Ncoa4, Ndel1, Ndrg3, Ndst1, Ndst2,
Ndufa10, Ndufs3, Necap2, Nedd4, Nedd4l, Nek6, Nek8, Nfatc1, Nfe2, Nrf1, Nfia, Nfix, Nfkb1, Nfkb2, Nfx1, Nfya, Ninj1, Nipa1, Nipbl, Nlgn1, Nlgn3, Nmnat2, Nos1ap, Nos3, Notch1,
Notch2, Npl, Nploc4, Npsr1, Nrap, Nrg3, Nrip1, Nrp1, Nrtn, Nrxn3, Nsf, Nsl1, Nsmaf, Nsmce1, Nt5c2, Ntn4, Nudcd3, Nudt14, Nudt3, Nup133, Nup160, Nyx, Oaf, Oas3, Odc1,
Odf2l, Oit3, Opa3, Optc, Orai3, Ormdl3, Osbpl1a, Osbpl6, Otof, Otub2, Otud5, P2rx1, P2rx3, P2rx7, P2ry14, P4ha1, P4ha2, Pacs2, Pacsin2, Padi1, Padi3, Paf1, Pan3, Panx1, Paqr7,
Paqr9, Pard3, Parp11, Parp14, Parp6, Parvb, Parvg, Pax5, Pax7, Pbx1, Pcca, Pcdh7, Pcgf1, Pcyt1a, Pdcd1, Pdcd11, Pdcd1lg2, Pdcd4, Pde10a, Pde4a, Pde4d, Pde4dip, Pde6b, Pdia2, Pdik1l,
Pdzd2, Pdzk1, Pdzk1ip1, Pfkl, Pfkm, Pgam1, Pgam2, Pgbd5, Pgc, Pgm5, Phactr4, Phf13, Phf21a, Phgdh, Pi16, Pi4kb, Pias3, Pibf1, Pigg, Pigk, Pign, Pigq, Pik3cb, Pik3cd, Pik3r2,
Pik3r6, Pin1, Pip4k2a, Pip5k1a, Pip5k1b, Pitpnc1, Pitpnm1, Pitpnm2, Pitx3, Piwil4, Pkd1l2, Pkd2l2, Pkhd1l1, Pklr, Plcb2, Plcg2, Pld4, Plek, Plek2, Plekha3, Plekha4, Plekha6, Plekhg3, Plekhg5, Plekhm3,
Plekho1, Plekho2, Plscr3, Plxna1, Plxna2, Plxna4, Plxnc1, Pnkd, Pnpo, Pofut1, Pofut2, Polr1e, Polr2b, Polr2e, Polr3g, Polr3gl, Popdc2, Pou2f3, Ppan, Ppargc1b, Ppcs, Ppfia1, Ppm1a, Ppm1d, Ppm1e,
Ppm1l, Ppp1r10, Ppp1r13b, Ppp1r3f, Ppp1r9b, Ppy, Pram1, Prcp, Prdx2, Prdx3, Prep, Mbp, Prkab1, Prkag2, Prkar2b, Prkca, Prkce, Prkci, Prkcq, Prkcsh, Prkcz, Procr, Prok1, Prokr1, Prr13,
Psat1, Psd, Psenen, Psmb2, Psmc3, Psmd4, Psme2, Psmf1, Pstpip2, Ptk2b, Ptp4a3, Ptpn12, Ptpn22, Ptpra, Ptprb, Ptpre, Ptprj, Ptprn2, Ptprs, Pum1, Pus7l, Pxn, Pycr2, Qtrt1, Rab11b,
Rab11fip1, Rab11fip4, Rab13, Rab36, Rab3d, Rab3il1, Rab40c, Rab4a, Rab5c, Rab6b, Rabepk, Rac2, Rad52, Ralb, Ralgps1, Ramp1, Ranbp10, Ranbp3, Rap1a, Rap1gap, Rapgef1, Rapgef3, Rara, Rasal1, Rasgef1c,
Raver1, Rbm19, Rbm34, Rbm38, Rbm45, Rcc2, Recql5, Reln, Relt, Rftn1, Rfx2, Rgl1, Rgl2, Rgs11, Rgs12, Rgs18, Rgs6, Rgs7bp, Rhag, Rhbdd1, Rhof, Rin3, Rmnd1, Rnase6, Rnaseh2a,
Rnf123, Rnf125, Rnf130, Zfp36, Rnf144b, Rnf167, Rnf181, Rnf31, Rnf43, Rom1, Ropn1l, Ros1, Rp9, Rph3al, Rpl13a, Rpl32, Rpp25, Rps27, Rps6ka1, Rps6ka2, Rps9, Rrbp1, Rreb1, Rrp1, Rsbn1,
Rsbn1l, Rspry1, Runx1, Runx2, Runx3, Rxra, Rybp, Ryr1, S100a3, S100a4, S100a5, S100a6, S1pr1, S1pr2, S1pr5, Sacs, Samd14, Samd7, Samm50, Sash3, Sbk1, Scarb1, Schip1, Scn10a, Scn11a,
Scnm1, Scrn1, Scrn2, Scube2, Sdhb, Sdk1, Sdk2, Sdsl, Sec14l2, Sec23a, Sec23ip, Sec61b, Sema4b, Sema6c, Senp6, Senp7, Sla, Sergef, Serinc4, Sesn3, Sfi1, Sfxn4, Sfxn5, Sgcg, Sh3tc2,
Sidt1, Sipa1l2, Sipa1l3, Siva1, Slamf7, Slc11a2, Slc12a4, Slc12a9, Slc14a2, Slc16a10, Slc17a4, Slc18a2, Slc1a2, Slc1a3, Slc1a7, Slc22a23, Slc22a3, Slc22a4, Slc22a8, Slc23a3, Slc24a1, Slc25a21, Slc25a23, Slc25a28, Slc25a38,
Slc26a9, Slc29a1, Slc2a3, Slc2a7, Slc2a9, Slc30a10, Slc32a1, Slc35c1, Slc35f3, Slc38a10, Slc38a12, Slc38a8, Slc39a13, Slc39a8, Slc41a3, Slc43a1, Slc43a3, Slc44a2, Slc46a1, Slc46a3, Slc4a1, Slc5a2, Slc6a4, Slc6a9, Slc7a1,
Slc7a5, Slc7a7, Slc9a1, Slco2b1, Slco3a1, Smad1, Smap2, Smarca4, Smcr8, Smtnl1, Smtnl2, Smyd1, Snca, Snd1, Snn, Snrpd3, Sntg1, Snx3, Snx30, Soat2, Sobp, Sorbs1, Sox5, Sox6, Sp100,
Sp110, Sp140, Sp4, Sp6, Spag17, Spata2l, Spc24, Spdef, Specc1, Specc1l, Spef1, Spink4, Spint1, Sppl3, Spty2d1, Add1, Srgap2, Srgap3, Srm, Srpk1, Ssbp3, Ssh1, St3gal1, St3gal2, St3gal3,
St3gal4, St3gal5, St3gal6, St6galnac3, St6galnac5, St7l, St8sia1, St8sia4, Stab2, Stat3, Steap3, Stim2, Stip1, Stk11, Stk24, Stk25, Stk3, Stom, Strn4, Stx1a, Stx7, Stx8, Sufu, Sv2a, Svil,
Syne2, Syt2, Sytl3, Taf1c, Taok3, Tap2, Tapbp, Tapt1, Tars2, Tbc1d1, Tbc1d14, Tbc1d15, Tbc1d22a, Tbc1d24, Tbc1d2b, Tbc1d8, Tbcc, Tbce, Tbcel, Tbx15, Tbx4, Tbx5, Tbxas1, Tcea2, Tcf20,
Tcf7l2, Tex2, Tfb2m, Tfdp1, Tg, Tgfa, Tgfb1, Tgfbr3, Tgif2, Tgm2, Thap3, Thra, Thsd4, Thsd7b, Tiam1, Tigd4, Timeless, Tk1, Tk2, Tlcd1, Tlx2, Tmbim1, Tmc2, Tmcc2, Tmcc3,
Tmco4, Tmed1, Tmem120b, Tmem123, Tmem131, Tmem139, Tmem140, Tmem14c, Tmem154, Tmem179, Tmem181a, Tmem184a, Tmem198, Tmem205, Tmem86b, Tmem9, Tmem91, Tmod1, Tmprss6, Tnfaip1, Tnfaip2, Tnk1, Tnk2, Tnrc6b, Tom1l1,
Tomm20, Top3a, Topbp1, Tox2, Lcp1, Tph1, Tph2, Tpm1, Traip, Trak1, Trak2, Trappc2l, Trappc9, Treml4, Trerf1, Trh, Trim10, Trim15, Trim46, Trim9, Trio, Trip6, Trmt1, Trpm1, Tsnaxip1,
Tspan32, Tspan33, Tspan5, Tst, Ttc13, Ttf2, Ttyh3, Tubb1, Tubb3, Tulp2, Txnip, Txnrd2, Tyk2, Ubac2, Ubash3b, Ube2l6, Ube2v1, Ube3b, Ubl3, Ubl5, Ublcp1, Ubp1, Ubtd1, Uck2, Uckl1,
Ucp3, Ufsp1, Ugt1a1, Ugt1a10, Ugt1a5, Ugt1a9, Unc13d, Ung, Unk, Upp1, Uros, Uso1, Usp10, Usp2, Usp20, Usp21, Usp25, Usp4, Usp40, Usp46, Usp7, Utrn, Vamp5, Vamp8, Vangl1,
Vdac2, Vit, Vkorc1, Vps13c, Vps13d, Vps37b, Vps45, Blm, Vps72, Vstm2l, Vwf, Wbp2, Wdfy3, Wdhd1, Wdr13, Wdr37, Wdr59, Wipf1, Wipf2, Wipi1, Wnt3a, Wwc2, Xpnpep1, Xpo6, Xpo7,
Rad51, Xylt1, Yipf2, Ypel1, Ypel4, Ywhaz, Zbtb16, Zbtb38, Zbtb43, Zbtb5, Zc3hav1, Zcchc7, Zcwpw1, Zdhhc17, Zdhhc19, Zdhhc5, Zfand3, Zfand6, Zfpm1, Zfyve27, Zfyve28, Zmat5, Zmiz1, Zmynd12, Znfx1,
Zscan22, Zyx, Zzz3

Set: GATA1 19941827 ChIP-Seq MEL Mouse
Study: PMID:19941827
